Disease: familial episodic pain syndrome 1
Species: Xenopus laevis
Database: Alliance of Genome Resources disease annotations
Description: A familial episodic pain syndrome characterized by onset in infancy of episodic debilitating upper body pain triggered by fasting, cold, and physical stress that has material basis in heterozygous mutation in the TRPA1 gene on chromosome 8q13.
Identifier: DOID:0111729
Synonyms: FAMILIAL EPISODIC PAIN SYNDROME WITH PREDOMINANTLY UPPER BODY INVOLVEMENT; FEPS1; TRPA1-RELATED CONDITION
Parent terms: is a autosomal dominant disease; is a familial episodic pain syndrome
Evidence codes: IEA electronic annotation

Associated genes (2):
- trpa1.L (transient receptor potential cation channel, subfamily A, member 1 L homeolog): implicated via orthology, IEA based on TRPA1 (Hsa)
- trpa1.S (transient receptor potential cation channel, subfamily A, member 1 S homeolog): implicated via orthology, IEA based on TRPA1 (Hsa)
